Gene set: g-protein coupled peptide receptor activity
Species: Homo sapiens
Database: Harmonizome dataset GO Molecular Function Annotations 2015
Description: Combining with a peptide and transmitting the signal across the membrane by activating an associated G-protein; promotes the exchange of GDP for GTP on the alpha subunit of a heterotrimeric G-protein complex. (Gene Ontology, GO_0008528)
Link: http://amigo.geneontology.org/amigo/term/GO:0008528
Set type: molecular function

Genes (121):
- NTSR2 (neurotensin receptor 2)
- CMKLR1 (chemerin chemokine-like receptor 1)
- TACR1 (tachykinin receptor 1)
- BDKRB2 (bradykinin receptor B2)
- GRPR (gastrin releasing peptide receptor)
- FPR3 (formyl peptide receptor 3)
- GPR75 (G protein-coupled receptor 75)
- F2RL2 (coagulation factor II thrombin receptor like 2)
- F2RL3 (F2R like thrombin or trypsin receptor 3)
- SORCS1 (sortilin related VPS10 domain containing receptor 1)
- AGTR2 (angiotensin II receptor type 2)
- AVPR1A (arginine vasopressin receptor 1A)
- F2R (coagulation factor II thrombin receptor)
- CCRL2 (C-C motif chemokine receptor like 2)
- C3AR1 (complement C3a receptor 1)
- NPFFR1 (neuropeptide FF receptor 1)
- SSTR3 (somatostatin receptor 3)
- CCR4 (C-C motif chemokine receptor 4)
- RXFP3 (relaxin family peptide receptor 3)
- HCRTR1 (hypocretin receptor 1)
- GALR1 (galanin receptor 1)
- MC4R (melanocortin 4 receptor)
- SSTR4 (somatostatin receptor 4)
- CX3CR1 (C-X3-C motif chemokine receptor 1)
- GALR2 (galanin receptor 2)
- CXCR3 (C-X-C motif chemokine receptor 3)
- SORCS2 (sortilin related VPS10 domain containing receptor 2)
- GPR37L1 (G protein-coupled receptor 37 like 1)
- CALCR (calcitonin receptor)
- OXTR (oxytocin receptor)
- GP1BA (glycoprotein Ib platelet subunit alpha)
- NMUR1 (neuromedin U receptor 1)
- F2RL1 (F2R like trypsin receptor 1)
- GCGR (glucagon receptor)
- CCR9 (C-C motif chemokine receptor 9)
- GPR17 (G protein-coupled receptor 17)
- CCR8 (C-C motif chemokine receptor 8)
- NPY5R (neuropeptide Y receptor Y5)
- NPBWR1 (neuropeptides B and W receptor 1)
- GPR37 (G protein-coupled receptor 37)
- CCR3 (C-C motif chemokine receptor 3)
- AVPR2 (arginine vasopressin receptor 2)
- CCR1 (C-C motif chemokine receptor 1)
- OGFR (opioid growth factor receptor)
- INPP5K (inositol polyphosphate-5-phosphatase K)
- ACKR3 (atypical chemokine receptor 3)
- PRLHR (prolactin releasing hormone receptor)
- TSHR (thyroid stimulating hormone receptor)
- OPRK1 (opioid receptor kappa 1)
- AGTRAP (angiotensin II receptor associated protein)
- EDNRB (endothelin receptor type B)
- ACKR2 (atypical chemokine receptor 2)
- CXCR6 (C-X-C motif chemokine receptor 6)
- CCKAR (cholecystokinin A receptor)
- C5AR2 (complement C5a receptor 2)
- OPRL1 (opioid related nociceptin receptor 1)
- AVPR1B (arginine vasopressin receptor 1B)
- BRS3 (bombesin receptor subtype 3)
- CCR2 (C-C motif chemokine receptor 2)
- RXFP4 (relaxin family peptide/INSL5 receptor 4)
- MAS1 (MAS1 proto-oncogene, G protein-coupled receptor)
- HCRTR2 (hypocretin receptor 2)
- MC1R (melanocortin 1 receptor)
- SSTR5 (somatostatin receptor 5)
- NLRP6 (NLR family pyrin domain containing 6)
- SSTR2 (somatostatin receptor 2)
- FSHR (follicle stimulating hormone receptor)
- NMUR2 (neuromedin U receptor 2)
- MC2R (melanocortin 2 receptor)
- MC5R (melanocortin 5 receptor)
- CRCP (CGRP receptor component)
- LHCGR (luteinizing hormone/choriogonadotropin receptor)
- NTSR1 (neurotensin receptor 1)
- NPSR1 (neuropeptide S receptor 1)
- GPR139 (G protein-coupled receptor 139)
- NPBWR2 (neuropeptides B and W receptor 2)
- SORCS3 (sortilin related VPS10 domain containing receptor 3)
- SSTR1 (somatostatin receptor 1)
- XCR1 (X-C motif chemokine receptor 1)
- NPR1 (natriuretic peptide receptor 1)
- CXCR4 (C-X-C motif chemokine receptor 4)
- CCR7 (C-C motif chemokine receptor 7)
- AGTR1 (angiotensin II receptor type 1)
- FPR1 (formyl peptide receptor 1)
- MC3R (melanocortin 3 receptor)
- OPRD1 (opioid receptor delta 1)
- C5AR1 (complement C5a receptor 1)
- OPRM1 (opioid receptor mu 1)
- RGR (retinal G protein coupled receptor)
- BDKRB1 (bradykinin receptor B1)
- NPFFR2 (neuropeptide FF receptor 2)
- CXCR5 (C-X-C motif chemokine receptor 5)
- CXCR1 (C-X-C motif chemokine receptor 1)
- GLP1R (glucagon like peptide 1 receptor)
- CCR5 (C-C motif chemokine receptor 5)
- KISS1R (KISS1 receptor)
- TACR3 (tachykinin receptor 3)
- GPR83 (G protein-coupled receptor 83)
- NMBR (neuromedin B receptor)
- QRFPR (pyroglutamylated RFamide peptide receptor)
- NPY2R (neuropeptide Y receptor Y2)
- SIGMAR1 (sigma receptor chaperone 1)
- NPR3 (natriuretic peptide receptor 3)
- GLP2R (glucagon like peptide 2 receptor)
- TACR2 (tachykinin receptor 2)
- CCKBR (cholecystokinin B receptor)
- PROKR2 (prokineticin receptor 2)
- MCHR1 (melanin concentrating hormone receptor 1)
- ACKR4 (atypical chemokine receptor 4)
- PROKR1 (prokineticin receptor 1)
- UTS2R (urotensin 2 receptor)
- CALCRL (calcitonin receptor like receptor)
- EDNRA (endothelin receptor type A)
- NPY1R (neuropeptide Y receptor Y1)
- CCR6 (C-C motif chemokine receptor 6)
- GALR3 (galanin receptor 3)
- RAMP1 (receptor activity modifying protein 1)
- CCR10 (C-C motif chemokine receptor 10)
- GPR143 (G protein-coupled receptor 143)
- CXCR2 (C-X-C motif chemokine receptor 2)
- FPR2 (formyl peptide receptor 2)
